Organism: Homo sapiens
Source: ChEA3 tissue library, upper GI
Content: genes co-expressed with the factor in samples of this tissue

Co-expressed genes (300):
RP11-815J4.6, PTPRQ, SMIM2, RP11-123K3.4, MT1M, LILRA4, IGHGP, ZNF705EP, RP11-553K23.2, GCSHP3, IGKJ4, ANKRD18CP, IGKJ1, IGKJ2, BMS1P3, LILRA3, IGKV1D-33, RP11-100G15.12, RP11-274B21.13, OR5BK1P, RP11-55J15.2, AC027682.1, TRGV2, ORM1, C5orf67,
PCBP2P1, FAM25BP, RP11-50E11.2, CYP4F25P, CTD-2547E10.6, RPL23AP1, ANKRD20A17P, ACOT6, AC096579.13, HCG22, RP11-369J21.13, RP11-69H7.2, TPBGL, GPR79P, RP11-141C7.5, RP11-403I13.9, ANTXRL, DPPA2P4, SIGLEC22P, NUP210P3, RP11-84A14.6, CTD-2285G11.1, TRBV27, MT1DP, ANTXRLP1,
SPDYE18, RP11-495P10.10, AQP2, IMPA1P1, DDIT4L, AP005242.1, XXBAC-BPG181B23.6, PDZK1P1, CYP4A26P, PPP1R2P1, AC010642.2, RP11-1036E20.7, SAA4, CLDN34, AC010547.9, RP11-885B4.2, RP11-303G3.6, CH17-478G19.2, AC004381.8, LDC1P, WHR1B, OR7E28P, AL450992.6, OR8T1P, KRT18P34,
RP11-58C22.1, TSSK2, AGAP13P, AC114737.3, IFITM4P, RP11-392E22.5, RP11-1221G12.2, TSSK1B, SNX18P26, RP11-23J9.6, PGBD4P3, HHATL, AC007272.3, SAA2-SAA4, KRTAP5-2, PRSS51, RP11-702H23.2, TUBA3E, KRT18P7, HPD, RP11-690I21.3, RP11-404P21.9, PKD1L3, AC018804.6, TTN,
NBPF5P, AC131097.4, XXBAC-BPG32J3.20, BMS1P7, MYBPC1, ADAM21, RBMY2BP, DEFB109B, RP11-403P17.5, AC003958.1, KRT41P, TRIM17, KRT18P60, OR1H1P, OOSP1, RP11-96A1.4, TRGV3, RP11-73B2.6, RP3-511B24.5, RP11-15B24.3, RBMY2CP, RBMY2DP, SIGLEC6, TRGV4, RNY4P13,
MED28P7, TMSB4XP6, RP11-236F9.2, RP11-193F5.4, RP11-157L3.6, BMS1P21, RP11-645C24.4, REG3G, BP-2171C21.2, TRGV1, RP11-119D9.4, OR6E1P, GRIFIN, AP002884.2, ST3GAL1P1, RP11-419C5.2, RP11-23J9.7, SFTA3, CSPG4P13, OR52V1P, RP11-262H14.11, RP11-403I13.4, RP11-132M7.2, UBE2L4, RP11-231I13.2,
RNF2P1, NBPF7P, GAPDHS, OR5BT1P, MRPS6P2, DUXAP8, RP5-1173I20.1, PARP4P3, SPTLC1P1, TUBA3D, UBE2L2, CTC-250P20.2, ZNF729, CTD-2313N18.7, RP11-119F19.4, HNRNPA1P7, AF001550.9, AC007389.1, CATSPERZ, MAGEB17, CLCA3P, TRGV5, FRG2KP, RAB40AL, RP11-848G14.2,
CDRT15, RP13-210D15.9, PFN1P10, NUS1P2, RP11-551L14.8, RP3-465N24.5, CALML3, RP11-343C2.9, C3orf85, SPATA20P1, DRC11L, RP11-192N10.2, AC144568.4, FAM238A, NLRP3P1, KRT37, IGHE, SYT14P1, RPL29P23, IGKV3OR2-268, FAM90A12, RP11-65N13.6, YTHDF3, RP11-402G3.5, KRT8P46,
CPO, AC073464.7, OR5BA1P, FAM91A3P, UMOD, IGKJ3, RP11-81A22.5, OR6F1, MYOT, ENPP7P4, RP11-402G3.3, LRRC37A15P, CYP2G1P, AC055876.1, C3orf80, RBBP4P2, TP53TG3D, RP13-228J13.10, RP11-403F21.4, SLC25A24P1, MAL2, ZBTB32, AC093724.2, CEACAM20, RNASE2,
CTD-2575K13.6, KRT8P47, UOX, HSFY2, DPYS, UBE2Q2P11, EIF4BP2, RP11-506K19.1, KCNK4, CDRT15P1, RP11-508N22.9, AKR1C8, SERTM2, RP11-12A20.11, ZP3RP, RBMY2AP, RP1-172N19.1, MT1CP, VWFP1, RP11-346M5.1, MALL, BPIFB9P, MYH7, CACNA1S, FDPSP7,
XX-FW81066F1.2, ZBTB45P1, HMGN2P27, RP11-613H2.1, NRN1L, RPL23AP51, RP11-119J18.1, CSPG4P11, FGL1, AL365273.1, RP11-723O4.3, CAPN3, RP11-322E11.6, PRR13P1, PRSS44P, LDHAL6B, FAM187B2P, CTD-2007N20.1, MRPL35P3, IFNWP19, SLC6A21P, AC092835.2, RP5-1065J22.4, RP11-454P7.3, AC012501.3,
GOLGA8M, RP11-474N8.9, LMOD1, FAM25A, HCG27, CRP, PYY2, ENPP7P3, RP13-210D15.4, RP11-440I14.4, VENTXP6, PPP1R2, RP1-172H20.4, BLID, PRAC2, CSPG4P5, AC098826.5, RNF126P1, RP11-605P22.1, ULK4P2, HSD3BP5, RP11-346J10.2, FAM25C, FAM25G, RP11-343C2.7

Transcription factor: SP140 (SP140 nuclear body protein)
